# STAT6 (part 1 of 2)

Organism: Homo sapiens
Source: Harmonizome dataset MotifMap Predicted Transcription Factor Targets
Set type: transcription factor
Association: target gene-transcription factor associations predicted using known transcription factor binding site motifs
Measurement: association by computational motif search

signal transducer and activator of transcription 6, interleukin-4 induced. The protein encoded by this gene is a member of the STAT family of transcription factors. In response to cytokines and growth factors, STAT family members are phosphorylated by the receptor associated kinases, and then form homo- or heterodimers that translocate to the cell nucleus where they act as transcription activators. This protein plays a central role in exerting IL4 mediated biological responses. It is found to induce the expression of BCL2L1/BCL-X(L), which is responsible for the anti-apoptotic activity of IL4. Knockout studies in mice suggested the roles of this gene in differentiation of T helper 2 (Th2) cells, expression of cell surface markers, and class switch of immunoglobulins. Alternative splicing results in multiple transcript variants.[provided by RefSeq, May 2010] (NCBI Entrez Gene Database, 6778)

Genes (4321):
NINJ2, TIGIT, MIR4759, KIF18A, ZNF462, KMT5C, WNT11, TBX4, PRRC2B, DDI2, SLC6A2, UGP2, PGGHG, SNORD112, MIR147A, CCDC88B, TDRD1, INS-IGF2, IQCF6, PITX2, RPS6KB2, TEX29, MIR4276, TMCO5A, TMEM82,
STAT2, SERPINH1, CDK13, PFKP, HOXB4, AGRP, LOC100130264, ZZEF1, GHR, YJU2, ZNF185, PAQR5, DOCK4, SPATA46, BIN2, MST1, R3HCC1, EHMT2, PDE9A, LTO1, SLC13A3, TRARG1, KCNQ2, CCL23, ME3,
MAP1S, SGK2, TAF1D, TMEM37, MXRA8, RPL13A, CKMT1B, PGCKA1, HAS2, SNORD116-2, APOE, LCE1A, PSTPIP1, NUBP2, NLRP6, MIR3652, BSCL2, TDRD9, DLC1, MACROD2, CIC, WWC1, PLEKHA6, LTBR, CIAO2B,
PSORS1C1, POLR3D, PLSCR3, SCYL1, GM2A, MAN1A1, APBB3, WNT5B, TMEM64, L1CAM, SORCS1, ARHGEF18, MIR30D, HGF, SYAP1, B4GALNT3, ERRFI1, LOC154761, MSX1, PALM3, SMOX, RSU1, LINC00595, TMEM222, SEMA4A,
NTN1, MAP3K9, RXRB, GRIP1, CFP, ISG20, JAML, CENPM, CAPN11, PARN, UVSSA, KAZN, UBL7-DT, ADD3, MYH7B, SELL, ADAMTS7, FCHO1, MYRF, KXD1, KLHDC1, STK36, LRRFIP2, NCDN, ADGRB3,
SH2D7, HRH2, SORBS3, COL1A1, UBB, MIR4287, ODF1, SHANK3, CAMK2B, RTN4R, STAC, CCL15, ARPP21, CHIT1, C8orf58, PKD2L2, TPCN1, KCNJ12, B3GAT1-DT, GTF3C3, RHBDL2, OXCT2, HSPB7, PA2G4P4, CLK1,
NPAS1, INA, EMILIN1, ACTR1B, ANKDD1A, IQGAP2, RGS6, AKAP19, NEDD4L, TICRR, UBAP2, PRSS50, RPH3AL, TMCC2, KCNA5, DNAI2, DNAAF2, MIR5088, ATP6V0C, IL36G, FADS2, RGS11, TSPAN9, TRAF3IP2, CASP8AP2,
NSD2, SCHIP1, RBPMS2, CEP290, C2CD2, CASP14, LRRC34, DMRT3, PARL, NYAP1, GOLIM4, ATP1A2, ITIH3, MYL9, ILK, ZNF683, ING3, NOD2, TRMT13, HRAS, CACNA2D4, MGARP, LOC100130992, ZNF449, ZNF526,
OR51I1, TTLL6, ELMOD2, SECISBP2, MBD5, ZNF853, ATIC, PLA2G4B, ARHGEF1, MLIP, ACTN1, FOXD4L3, GRAP2, COQ9, PRPH, CD320, TCOF1, AREG, OST4, CHGB, CRHR1, KDM6A, REEP2, CSF3R, KIF21B,
CD276, ZNF211, MLLT3, PAX1, NUDT16, LOC729911, CCDC12, MIR3138, LINC00222, BCR, CORO7, TGIF1, POLR2I, GFRA4, RYR2, SPACA3, LSMEM2, SNORD59B, MAPK11, ADAMTS10, CHURC1-FNTB, SENP3-EIF4A1, BRD9, CBY2, TRIOBP,
IKZF1, SEMA3G, KCNQ4, CDH23, METTL9, DND1, MIR1253, WDR5, CNGA2, OLIG3, GPR137B, TSC22D3, MRPL30, LINC00269, MIER1, BCO2, IL40, CD22, MIR9-1, BSN, UBE2K, PIN1, CFDP1, LOC400940, C2CD2L,
ADGRL2, SNHG17, FA2H, ANO1, POU5F1, CCDC136, GPR39, MRPL10, BBC3, NRK, EIF2B3, IRF9, ZNF852, ARSA, DNASE2B, HCK, MIR802, LY6G6D, CORIN, RPS6KA1, PTK2, CARD14, IDH3G, PRUNE2, EIF2B1,
CLEC18C, STRIP1, DAGLA, CASZ1, SCAF1, CRYGS, RGMB, RARA, RCOR1, BCL2L1, EDN2, CD82, CYP4F3, DOT1L, MIR153-2, TFF1, TMEM132A, AKR7A2, MIR4478, MYLK, ATRAID, B9D2, PRKAR1A, ZBTB32, PATE3,
BOD1L1, COMMD1, PIMREG, VIS1, TRAM1L1, HSPB6, LYPLA2, CLDN18, TSLIG2, PER2, OR5C1, STAT3, HUNK, C14orf180, KIRREL3, ADCY5, ABCD4, ZNF789, NME2, CYFIP1, ARID3B, ZRANB3, HAUS4, SNORD104, PAPLN,
ESR1, MGMT, CHRNG, TIMM50, IL1RN, WFDC9, DISP2, SLC30A2, WASHC5, HSD17B2, AKAP10, NPL, MARK4, CALB2, NCOA6, VXN, ZIC2, SLC35A1, GPR107, GRIA4, FRMPD1, LINC00592, CAMK2G, CD9, CDH3,
DBH-AS1, PIK3CD, DIAPH1, MYOZ3, TTBK2, TRMT2A, MYSM1, MKRN2, KCNH7, SNORD23, BICD2, LHX9, DMRTC1, FEV, GDPD5, PPP2R1B, NFE2L1, PEX26, PEG10, PLCXD2, MIR2392, SPNS2, RNU6-31P, TNFRSF8, CDC37,
MYADML2, ARHGEF10, CABP7, LBX2-AS1, JAKMIP3, TAF9, DACH2, FLT1, CPLX3, PAFAH1B3, RNF40, SEPTIN9, PLEKHM1, ATP6V0A1, TNNI2, SLC9A1, CDR3, TMEM236, SNCB, LBP, IPO5, SERPINB13, CLTC, KLHL29, LENG1,
MAP4K5, GLI2, LOC100507472, ZFX, BCKDHB, NXPH3, CMPK1, SFR1, MVB12B, AKAP11, TBC1D2B, CARNS1, MED27, SCTR, HSPA4L, CAPZA1, STAT4, MAPK12, COL14A1, TBC1D10B, APH1A, SRGAP1, INTS3, C2orf15, IRF2BPL,
MIR764, ZNF518B, GPR135, YIF1A, TMSB15B, PSEN1, PPFIBP2, TRIM67, NHS, CATSPER4, DMPK, SCARB1, CEACAM5, PDSS1, KITLG, PROX1, GUCA2B, CACNA1E, PHRF1, GRIK3, SYNGR1, PPCDC, BZW2, CDC42EP2, ARID1A,
ADISSP, LINC01550, SALL3, FLYWCH2, ROBO2, GUSB, ADCYAP1R1, BAZ1B, GUCA2A, DBNDD2, SHANK1, BYSL, RAB11B, GXYLT2, CYP27B1, WDR55, MYH6, SLC45A1, CLCNKA, PFKL, ARHGEF16, ZFAND6, SAMD7, SLC2A5, C15orf61,
WFIKKN1, MIR3177, ITPRIPL2, RRP7BP, PIK3C2A, SNORC, JPT2, SHROOM1, ULBP3, SLC6A9, LOC100129550, C10orf53, FOXJ3, ATP1B4, NKX6-1, ITGAE, UGDH-AS1, SRD5A3-AS1, FAM53B, RANBP17, ELN, PWWP2B, VAPA, MT1F, COX8A,
HNRNPUL2-BSCL2, CLDN15, STX11, TMCO5B, RELT, SUDS3, FAM47E, CIMIP2A, IVD, POM121L2, PCBP4, LINC00111, GALNT14, SMARCAD1, CYP4F8, FAM20B, SYK, PRKCB, DPH2, TTC16, FOXN2, SCGB3A1, LOC731424, BRMS1, TTLL11,
SPOCK2, KCNJ4, MEI1, AGAP3, NADSYN1, NXPH4, HID1, LLGL2, FN3K, ZDHHC14, NOTCH4, TMEM163, SCN5A, C5orf47, PFKFB2, RLF, HCN4, BANF2, MRPL38, CABIN1, NXT1, DSTYK, NXPE3, ARID4B, GCC1,
SLC18A3, MIR4653, PTPRVP, RRP1, C2orf72, MTMR14, LOC256880, ZNFX1, ATP2B1-AS1, GPNMB, PATZ1, RNPC3, PDRG1, TMEM138, MLN, MICALL1, CD164L2, STING1, ORM1, ZNF827, MFSD6L, SLC16A2, LHFPL3-AS1, SLC39A13, PLBD1,
ANAPC2, FCGR2B, PTGER2, NR1I2, ZNF512, KTN1, NCOR2, RASA4B, UPB1, FOXP1, NOS1AP, LOC100506834, MIR9-3HG, PIAS4, MEIS3, MIR1258, BOLA3-DT, MYD88, ARHGEF15, FSTL3, MSI2, FLT4, SEBOX, SUPT4H1, GCNT1,
ADAMTS12, ATP8B2, TRAPPC3, SGIP1, GPAT4, NUTM1, TNNT3, POU4F2, CHRNA7, STRA6, FLJ45513, NLRC5, MPIG6B, TEF, IRAG1, TOR1A, FAM194C, RCVRN, OMP, INPP5B, SNAI3, ALAS1, MIR4654, IL13RA2, TRAP1,
CD177, TROAP, TCEA2, MAP3K2, THBD, FCGR2C, MIR4432, CCDC181, KCNK16, TRDC, NEURL1B, SAMD4B, GUF1, AMPH, RNU4ATAC, P4HTM, EEF1D, HOMER2, RHOBTB2, TRNT1, UNC13D, IRF5, BANK1, SAA1, LIG3,
PYGL, FAT2, ANKFY1, MFSD6, TRPV3, CAP1, TREML4, NUAK1, UBE2B, ARMCX5, UNC5D, MID1, KCNJ15, SLC1A4, NPRL2, ZDHHC8, UNC5A, ASTL, HEXB, AQP1, MUC21, PPP2R5D, KIF17, C20orf96, CD300LG,
SPDEF, ZDHHC24, RDX, PHF12, NINL, LOXL2, DAPL1, IGFBP1, VWF, LINC00208, MORF4L2-AS1, LOC100507501, BDNF-AS, LMNA, MIR429, FXYD2, XPO6, FAM170A, CEP295, ISOC1, SNORA7B, TOM1L2, SIAE, CLIC6, SLC15A3,
SYDE1, ZNF672, SNF8, PRMT2IP, ZFP69, MSANTD1, EIF3I, NAA38, FRYL, CNOT12, CDH15, MGAT5B, FBXO39, DENND2B, PHYHIPL, PHLDB1, MINAR2, TCEAL9, PTPN5, PTCHD4, LRRC37A11P, NAT14, C5, AMER3, SLC22A4,
CEP164, DECR2, LINC02872, SP110, STK26, RAP1GAP2, TMEM63B, RNMT, MIR3132, TSPAN16, NDUFB4, SETD1B, NEURL3, TAFA5, KCNJ6, PARD6B, FBXL7, UBE2L3, FLVCR2, CYBRD1, GPD2, COQ6, TMEFF2, MIR5584, CFAP65,
LOXHD1, ZNF485, OXR1, MYCNOS, MIR4780, FAM120A, CARM1, FOXL1, GDNF, FNDC5, HLA-DRA, SLC25A33, HOXB1, KHDRBS3, PRICKLE2-AS2, ADD1, ANXA9, ZBTB5, NELL1, LRRTM1, TEX44, DUSP1, PLCB1, SSTR2, CAMK1D,
MRPL37, SFTPB, MCM2, TTI1, PLA2G15, HIVEP3, SYNE2, KIF15, TRIP10, ST14, SLC22A11, PPP1R14A, NOS3, LZTS1-AS1, BMP8A, ARHGAP5-AS1, STRC, HEXD, GSDMA, MED12, ATP8A2, FAM53C, PBRM1, DLG5, ASCC3,
CERS5, MIR556, RIPOR3, SLFN5, ERP27, ATAT1, CRYL1, SPON1, NUDT16L2P, COASY, BPIFB3, TEDC2, PAQR9, ESRRA, INAVA, LRP3, WDR81, GFUS, SLA, GIMAP6, SAAL1, PCF11, PHF5A, CDKN2C, IGSF9B,
RASL10A, TRPM3, SPSB1, TBXAS1, CACNG8, C1QTNF1, ERN2, FRMD4B, AQP7, POLR2H, SLC22A8, APOBEC3B, MIR1207, MIR3619, TRUB1, NIT2, CBX2, MAP4K4, PDZK1, CCN1, FAM135A, TRMT61A, WDR37, RASSF3, KCNC1,
RAB5B, HLA-DPB1, NDUFAF6, EVX2, AGAP11, MIR4514, RNF24, NXPE4, MYOCD, VEGFA, AURKC, DRAP1, MON2, MTMR1, OPALIN, ETV3, NR5A2, S100A8, LY6G6E, PACSIN1, PRDX3, CDKN2D, IRF6, TUBA1C, LMO2,
OSER1-DT, GGNBP2, DPP9, DDX41, TBC1D24, MIR3653, SCUBE1, TTC7A, PPP1R12C, KISS1R, DEF6, TNNT2, BCAS4, IQGAP1, KCNJ3, LRIG3, TST, SHBG, DOK1, ING1, ZBTB17, KRTAP29-1, ST6GALNAC5, PAICS, SNORD66,
FTHL17, SLX4, OPN4, TM4SF5, TLN2, RUFY2, TMEM115, HECTD1, SLCO2B1, MED29, RIC8A, DDX39A, GRPEL1, FHOD3, PDE4A, TAC3, ATP2C1, PCP4, ERI2, TRIL, JARID2, SERHL2, SBK1, UBE3D, BPGM,
ECHDC1, DDRGK1, NAV2, CAGE1, TPRG1-AS2, EIF4B, KLHDC8A, MBP, POP1, CNTN1, MIR107, SSX2IP, SPP2, TMEM184B, BCAR1, TTLL12, CLSTN2, CYTH1, ARHGAP9, CXCL17, DAAM1, NUDT4, ANKRD40CL, MIR3120, RORB,
DHRS4L2, LPCAT4, GAS2L3, OR52D1, TTN, FAM167A-AS1, KRT84, KIAA0586, SPAST, PDZD4, GRXCR2, MOG, RPRD1B, TBC1D22B, RFX1, RUFY1, MIR4442, RNA5SP244, NEMF, ENPP4, NAA10, CACYBP, GOT1, RNF223, PROSER2,
GRHPR, ADCY6, MED28, CLRN1, SLC22A20P, SAMD3, LINC00311, ABCC10, XTBD1, TCL1A, ZW10, CRISPLD2, TDH, TMEM63A, PLEKHH2, TUBGCP4, DLL1, MAGI1, FBXO47, ZBTB48, ALOX12, LMO1, NPEPL1, TMEM9B-AS1, SLAMF9,
CELF4, DNAJC3, UTRN, HEBP1, MIR5010, ADGRG7, OR5B2, CTDSP2, LOC100128993, KRT39, EIF5A, PON3, ATP2A2, TEDC1, C14orf132, DPP10, TLX2, NFKBIA, DGKB, PAX9, CPEB4, STK32C, EFNB3, TBC1D16, MAP2K3,
MINDY2, TUBB3, SKI, KPNB1, KCMF1, MIR1295A, CRYBA2, C12orf42, CCDC33, TRIR, FIS1, EDN3, TP53AIP1, ADRA1A, NCF4, LIMS2, ROBO3, MIR125A, DNAJC21, PLEKHG2, RBM17, TGFB1I1, METTL15, BCKDK, PC,
SPTAN1, GABRD, STT3A, OXLD1, GTF3C1, PDE8A, CASTOR2, MTG1, SOAT2, RGS7, ZNRF3, MIR3170, FBXO2, PRDM2, ITPKA, ASPA, GPHA2, MIR1181, TOP1, LINC00898, DUS3L, NBEAL2, HLA-C, CD3G, ALDH3A1,
NAT10, MKNK1, EVI5L, LINC02906, KDR, TKT, GGPS1, IGHMBP2, JAZF1-AS1, DOK7, CUX1, DPH1, HMGN2, TREX2, SNORD124, XRN2, DYNC2I1, EIF2AK4, GRID2IP, LY86-AS1, CBFA2T2, DIDO1, MIR892B, TRIM62, NELL2,
KLHL41, BORA, SUN1, TSTD2, GABRA1, GBP5, CDAN1, PHB2, FAS, LINC00667, ADAMTS9, HES5, NOP14-AS1, LRRC43, ATP13A4, CSK, PLP1, B3GNT7, PEBP4, MGAT4C, C1orf167, PCDH15, HSF1, MTUS2, GRAMD4,
ABL1, ADGRL3, HAVCR2, CHD3, ARPC1A, NDUFS7, EDNRA, MIR216B, ATP2B3, XIRP1, ELOVL4, SLC4A7, UBN2, SLC4A9, UPF3A, RAB8A, NDRG2, RRP12, CCDC13, SH2D4B, DLG1-AS1, ZFAT, GIPC2, PLCG1, FAM120A2P,
DIP2C, CD79A, CYB5R4, CLK2P1, SERHL, DIP2A, RNF144B, CDC34, ADAMTS14, MIR1976, KMT5A, BPIFB1, TMEM240, PARP14, PLEKHN1, ITGA8, SQOR, AFF1, POLR2C, LRR1, SDS, CIROZ, FLJ31104, TSR1, PPIF,
HYAL1, TMEM201, MYH11, VPS51, BMPR2, CIMAP1C, C1orf21, FLRT1, MSL1, GPR26, PMPCA, PABPC1L2B, EPAS1, TAC1, GADD45A, PHLDA3, GDF5, MT1H, MYBBP1A, KMT2A, RPLP0, WSCD2, COL28A1, RUNX1, NT5DC2,
VPREB3, MAU2, INTU, EXOSC9, EPB41L4A, MIR101-1, LRRC8D, CRP, PI3, TLE3, PPARA, MRAS, HOXC6, TNFSF9, SNX33, NANS, TPT1-AS1, ACRV1, LOC200726, SNED1, CDC25B, TRAF4, NECTIN1, GET4, PAPSS2,
MAEA, MID2, LCP2, TAB1, ECE2, OPN5, BBS9, MYOM3, MIR4492, NFYA, CEL, MGAT2, GSG1L, SLC5A9, SDF2, DPYSL5, UTP14C, CEP128, MIR1249, TEX12, AMY2B, VAX2, ADAM9, SGCB, SFTPC,
ADPRS, RAB31, ICAM3, NME7, PNLIPRP3, KLC2, NOP2, MYL10, TOX2, PDCD11, SLC16A8, ABCA4, LRRC47, GATA3-AS1, PCCA-AS1, PIGQ, PLS1, PARVG, GBGT1, ARTN, SLC35A2, FRMD3, CEP63, RXRA, GNG3,
PHLPP1, LANCL2, CYP1B1-AS1, LINC01599, SCARNA11, CRLF1, GPRIN2, SGPL1, MYO15A, CDH16, PBX4, PLCB4, BASP1-AS1, TFDP3, PLTP, KCNH5, LOC284080, FAM110D, LYPLAL1, MYF5, PARM1, MOB3C, APBA2, CDHR1, TMEM43,
LPO, CYP4B1, PGA3, NRBF2, ARL2-SNX15, CARS1, MTSS2, PLEKHG6, RAE1, ASGR2, DDX19B, C1QTNF7, HADH, INPP5K, KDM6B, MIR3976, NOVA2, RBFOX1, ZNF839, FAM241B, IL1RAPL2, ABTB3, STMN4, RPL38, TEX47,
ANGPT4, CHN2, GCHFR, SLC66A1, MIR655, NTNG2, CBX6, POR, TSLP, CCN4, ART3, MSH6, SPECC1, OSBP2, RFX7, CFAP68, BMPR1A, HS6ST2-AS1, SERPINI1, MDN1, MIR4323, VRK1, MIR1251, PARP8, TCTA,
SLC51A, SMAD4, KLHL3, KCNK7, EGFL7, SHROOM2, EZH2, PACS1, NXN, FCSK, FBRS, HNRNPUL1, COBL, RIN3, PCOLCE, IFT122, WDR43, SYNPR, HKDC1, CNFN, EPHA3, ARFGAP1, MYO7A, ERBB3, IL36R,
ASAP2, EDC3, CEBPE, NUDT7, CD84, PLEKHO2, CCR10, EXOC7, DLEU7, GSE1, ATXN1, PHLDB2, EHBP1L1, WAS, ILF2, SMAD5-AS1, ARMH4, EPX, USP8, EIF2S3, RBKS, RBPJ, CCND3, GPRC5A, CMTM5,
KCNN1, CCDC42, TMEM266, CSF1, DISC1, ACER1, CD74, KIRREL3-AS3, RASD2, SLC25A11, YPEL4, ALG11, GDF10, EML5, CCL4L2, SOX9, POU2F1, STAT5B, ZFYVE27, BOC, CAMK4, CDHR5, ATP6AP1, CD109, ASRGL1,
TSGA10, LOC100505782, SSR4, IL1R1, TRPV6, LOC151484, RNASEH2A, SPHK1, CEBPG, OTUD7A, CTCF, UNC93B1, TRPM4, UBALD2, ATP6V1B1, PDIK1L, KLF12, SRGAP2, DCAF4, OTP, DNAH1, ATM, LTV1, SIGLEC6, ZNF7,
PBXIP1, LGR6, MIXL1, NDUFAF5, FOXO3, MIR99B, CXCR1, FCER2, CD72, BMP10, PHETA2, AP2A1, ZNF787, FCAMR, MIR3125, FKTN, SIX5, ERF, CPSF2, GINM1, NPTX1, RABGAP1L, ANKK1, TBL3, SSNA1,
LAPTM5, RPL5, RABEPK, NIPA1, BPIFB6, MIR1185-1, CREB3L1, GNAT2, FKRP, LOC100507351, NASP, PAX2, SENP1, TRPC4AP, FGF8, DCLK1, ZNF282, EIF2B5, FOXA2, SLC35B1, ADAMTS19, DOCK9, RNF185, ZBTB18, CNKSR2,
CELF2, IRX5, CHST13, HDAC9, TPRA1, SRRM2, PARP12, FAM13A, MRPS26, DRAM1, RAMP3, DYM, TAS2R38, LOC646736, RNF17, ANXA8, HOXC4, PLEKHF1, MEG9, ZNF33A, PADI1, SCYL3, SH3BP1, LIAT1, RUSC1-AS1,
KCNMA1, LOC285627, PDE7B, DLX6-AS1, NAA11, EXOC3L1, PHOSPHO1, ANK3, TIMM10B, LCN1, HNRNPH2, OVCH2, RNASET2, SLC13A2, CALCB, KLHL21, C2orf81, ELP4, POU2AF1, SHPRH, HOXC8, FAM221B, SETBP1, NME9, PGBP,
ERGIC1, LOC729683, KIF2A, TRANK1, MBNL1, TMPRSS4, DDX47, TMEM107, UGT1A4, BEAN1, MCHR1, CEP89, GAD2, ITGA10, OR6W1P, EIF3H, HMGCR, DNAH17-AS1, ULK3, PPP2R5E, MESP1, ADIG, CRAMP1, DNAAF10, LIMCH1,
RGL3, ITGB1BP2, TAF1C, SNAP25, DOCK2, OLFML2A, PLAC9, FSCN3, BMP3, CRYBB2P1, KLK1, SPTBN1, SYNM, PRR5L, PI16, KLHDC2, SLC27A3, TGFBR2, NOXO1, MIR4483, NUP188, UROS, GLYCTK, TXLNG, EIF2D,
TUSC3, CCL4, MIR5580, TMSB4X, FUBP1, PHPT1, RUVBL2, SWAP70, RPS26P11, RPS29, YJEFN3, NFATC2IP, NPY4R, RIMKLA, ZFP92, ADRA1B, SNAPIN, ZNF831, WNK2, CCL22, NCOA4, RAB10, FAM13C, ILRUN, EWSAT1,
TCHH, PPP1R3F, SRPK3, ARSG, TRPV2, CASQ1, CTSG, TPD52L1, TXNDC15, TRIM22, PPOX, SLC47A2, PSMC3IP, B4GALT7, AP1G2, CTU2, LINC01618, MAST1, SFI1, SMCHD1, CD27, SLC29A3, UTP3, SEC14L6, SOHLH1,
B3GALT2, CSNK2A2, TNP1, SPATA6L, EPB41L3, HSPA12B, MMS19, PSMC6, CDK5R2, NFKBIL1, MIR491, BIVM, PROM2, KCNH4, SORBS2, AURKAIP1, PQBP1, MIR138-1, PKN1, P2RX3, HOXC10, TNFSF13, DPYSL2, CD2AP, SIGLEC1,
KCTD1, HMGCS2, MAPKAP1, MIR4731, SLC7A10, NR6A1, MFF, BLTP3B, NFATC4, RTF2, LMBR1L, NDUFS2, SAMD13, ABCA2, GRINA, ICA1, AFMID, SPINDOC, RNF138P1, MROH6, IGBP1P1, FST, VSIG1, MIR2355, MOB2,
KATNAL2, SYP, WDR97, DPYSL4, FTLP10, LECT2, PLA2G6, LSM12, GRHL1, EPN2-IT1, GORAB, TRAF5, PIGC, HPS1, FERMT2, TREH, FBF1, TTC21A, SEMA5A, FMNL1, GIPC3, PRCP, MIR1203, BARX2, MDM4,
KCNK3, DDX42, CCM2, STPG4, CEP57L1, OGDH, ACIN1, SPRYD3, PARP10, ENTPD6, LINC00486, EIF2B4, DCDC1, AIFM3, DCAKD, GDNF-AS1, F10, ZFYVE26, NCAPD3, RHBDD1, CRAT, ERCC1, SYPL2, GREM1, ORAI2,
GNB1L, YLPM1, CD83, PTMA, NBL1, C1QTNF1-AS1, ADAMTSL3, MGST3, MPDU1, ANXA6, EGLN1, PTPRCAP, SNORA79, FLJ44635, RAMP1, FAM131A, AJAP1, AGBL1-AS1, SLC1A1, MTMR4, P2RX2, NFYC, GALNT6, TMEM181, ARHGAP44,
CCT7, FOLR2, NOP56, ANKUB1, CLIP1, RAB42, GREP1, YDJC, MECR, CLOCK, CST6, MON1B, SUCO, CRADD, CXCR3, ACTN4, SLC35D3, PBX3, LGALSL, USP11, KCNB2, ZNF235, DNMT3A, MRPL49, MIR5698,
CORO2A, LCN12, RNU5E-1, TRIP6, EXOC3L2, UBXN11, BAG6, PAH, GRP, FKBP10, JDP2, INSRR, KDM5C, LTK, PFN3, HOXB6, MIR3158-2, DMTN, IL23R, DACT2, LYG2, MYH14, KRT17, SLC17A9, PRR16,
SHF, CCDC174, TMEM105, EXO5, SLC22A25, PRSS22, LARS2, MIR497, RUBCNL, CAVIN3, BMPR1B, ARF6, ALDOA, PPM1L, TTYH3, MIR4270, NDRG4, DNAH2, SPRR4, NDUFAF2, IER2, ABLIM3, CDKN2B-AS1, ETFA, SYT8,
DCTN1, BEND7, GALR1, RETN, BHLHE23, YPEL5, CHL1, MIR26A2, KLHDC7A, STXBP2, DLEC1, SLC39A2, TNFRSF13C, NFATC2, TMEM51, MIB2, NFKBID, LINC00870, SIL1, RADX, SPEN, DIPK1C, EPHA2, PGM2, TTYH1,
MGAT1, RCN1, C1QTNF4, COL24A1, ID4, GNAT1, CPA4, HOXD3, TMPRSS6, CFAP144P1, CACNA1C, CORO1B, NEIL2, LOC100507346, HRH1, MIR4297, MIR212, SPEM2, TMCO4, TMTC1, OGG1, FAM114A1, LINC02902, KCTD15, TAF15,
LCN8, KRTAP10-8, MIR381, RALB, LOC286114, HNF4G, RGL1, CPEB1, GUCA1A, PTPN3, GK, PLCH2, USP3, PARP3, TGFBR1, IKZF4, KRT72, SEMA4G, CNIH2, LAT2, ESR2, LINC02381, CELF1, PRR12, KCNJ5,
BCL2L13, CIMAP1B, NTRK1, FAM47E-STBD1, TP53INP1, PIK3C3, DENND2D, TGFB2, ODAD2, MLF2, ANO2, RIN2, FER, BCL2L14, DNAJC14, TRIM7, MAN2C1, FAM170B-AS1, TRAPPC12, SEPTIN4, TRIM72, INO80E, SIK2, LOC643355, ZNF713,
ABCA8, RPS19BP1, CDK10, TMEM131L, USP39, GJD2, CERCAM, SPEG, MIR5680, CLIP4, PROCA1, PRCC, THEM5, RNF14, EVA1C, VPS26B, CDH22, MCU, NKX6-3, MAPRE3, CLVS2, SCARNA6, TIAM1, SLC6A19, MAP4K2,
IFT172, KAT7, JRKL-AS1, BDKRB2, INMT, OSR2, IL11RA, MIX23, CXCL12, ARL4A, EFNA2, MTFR2, ALDH3B1, NLRP14, CALD1, MIR5708, MYO7B, MIR4721, RPS28, ELAPOR1, MACF1, PPP1R3A, S100A5, ZNF593, IGF2BP1,
ADCY1, ALOXE3, TMEM92, CPNE6, LHB, SMKR1, ASS1, PTH1R, ATXN7, LORICRIN, SULF1, BCDIN3D-AS1, HIF3A, FTHL18P, ATG2A, SCRN3, SCN1A, STAG3, HSBP1, DPF1, MAP7D2, KIFC2, GPD1, CREB3L2, SLIT1,
AQP10, LRRC72, MIR1539, BCKDHA, DPP6, SLC43A2, DIXDC1, TAF1, POLA1, BMPER, VPS18, HAUS7, OSBPL7, VASP, ABCA7, SCAF11, MIR3679, MYL6B, OSBPL2, RAB9A, PINX1, MICAL3, HAPSTR1, NPFF, UVRAG,
ANKRD10, ENTPD4, FXYD6-FXYD2, C6orf136, PPARGC1A, TAB2, NLGN1, CCDC93, KRTAP11-1, BTAF1, NF2, SPMIP5, CFAP77, NTNG1, FNDC4, NPPB, NOX4, GPR158, GOLGA7B, FYRD1, S100A14, MIR647, SDCBP, ERCC3, ACAN,
SCRIB, GRIN3A, HSDL2, LHFPL5, MAML1, H4C3, POU3F1, CBLB, IGSF22, MIR202, COQ8A, FGD2, PDZK1IP1, NEUROD6, XYLT2, DNAH9, TBC1D1, PDCD4-AS1, MIR648, SLC24A4, ID2, ST8SIA3, TBC1D8, SNRPB, PLCB2,
MFNG, ENO2, CD28, TMEM143, SV2B, AP1B1, SH3GLB2, CCDC13-AS1, KCNH6, SORCS2, RHOD, CLTCL1, PNPLA2, GSN, SMPD3, DTHD1, P2RX5, SNORA29, SMIM1, NKX1-2, NTM, SYNE3, ITGB7, ADAR, GMCL1,
FFAR1, SLC3A1, EPHB6, UQCRC1, DZIP1, MBD6, CHRFAM7A, LRRN1, CFL1P1, GALNT18, MAGED4, GFI1, DLX5, UCN, MAF1, TRAF7, IGSF6, FANCC, RPE65, LINC00578, HLA-B, UNC5CL, SNORA51, MIR3661, OR9Q1
